Organism: Homo sapiens
Source: Harmonizome dataset GO Molecular Function Annotations 2025
Set type: molecular function
Association: gene-molecular function associations from curated gene annotations
Measurement: association by literature curation

Genes (13):
FIG4, INPP5B, INPP5D, INPP5E, INPP5F, INPP5J, INPP5K, INPPL1, OCRL, PIKFYVE, PTPMT1, SYNJ1, SYNJ2

Gene list: phosphatidylinositol phosphate 5-phosphatase activity
Catalysis of the removal of the 5-phosphate group of a phosphatidylinositol phosphate. (Gene Ontology, GO_0034595)
Link: http://amigo.geneontology.org/amigo/term/GO:0034595
